Relations of Homo sapiens SNAP29 in curated interaction databases, through Pathway Commons

SNAP29 interacts with ACBD5 (BioGRID) [PMID 34079125]; ACE2 (BioGRID) [PMID 34709727]; ACTC1 (BioGRID) [PMID 30890647]; AIFM1 (IntAct/DIP/BioGRID) [PMID 25799061, 29568061, 34079125]; AKAP1 (BioGRID) [PMID 34079125]; ANGPTL4 (BioGRID) [PMID 33961781]; AP2A1 (HPRD) [PMID 11423532]; APOO (BioGRID) [PMID 32877691]; ARF6 (BioGRID) [PMID 34079125, 35844135]; ARL10 (BioGRID) [PMID 35844135]; ARL14EP (BioGRID) [PMID 35271311]; ATF2 (BIND) [PMID 15546613]; ATF4 (IntAct/BioGRID) [PMID 21988832, 26359495]; ATG14 (BioGRID) [PMID 25686604, 30584088]; ATG2A (IntAct) [PMID 31412244]; ATG9A (BioGRID) [PMID 34369648]; ATP2A1 (BioGRID) [PMID 34079125]; ATXN1 (IntAct) [PMID 32814053]; B3GAT1 (BioGRID) [PMID 34079125]; BET1 (BioGRID) [PMID 33961781]; BIRC6 (BioGRID) [PMID 29426817]; BLOC1S5 (BioGRID) [PMID 33961781]; BNIP1 (BioGRID) [PMID 33961781]; BORCS6 (BioGRID) [PMID 34079125]; BRPF3 (BioGRID) [PMID 31753913].
SNAP29 interacts with C1orf122 (IntAct/BioGRID) [PMID 26186194, 28514442, 33961781]; CANX (IntAct/BioGRID) [PMID 29568061]; CAV1 (BioGRID) [PMID 34079125]; CAVIN1 (IntAct/BioGRID) [PMID 26186194, 28514442, 33961781]; CAVIN3 (BioGRID) [PMID 33961781]; CCDC6 (BioGRID) [PMID 35384245]; CCHCR1 (IntAct/BioGRID) [PMID 26186194, 28514442, 33961781]; CCNF (BioGRID) [PMID 36114006]; CD7 (HPRD) [PMID 11423532]; CDC42 (BioGRID) [PMID 31871319]; CDH1 (BioGRID) [PMID 25468996]; CDK7 (BioGRID) [PMID 36042349]; CDR2L (BioGRID) [PMID 33961781]; CFTR (IntAct) [PMID 36012204]; CKAP4 (BioGRID) [PMID 34079125]; CLUAP1 (BioGRID) [PMID 29615496]; CNGA4 (BioGRID) [PMID 33961781]; COG6 (IntAct/BioGRID) [PMID 32296183, 33961781]; COMMD1 (BioGRID) [PMID 35271311]; COP1 (BioGRID) [PMID 33961781]; COQ9 (BioGRID) [PMID 27499296]; COX14 (IntAct/BioGRID) [PMID 29568061]; COX6B1 (BioGRID) [PMID 27499296]; CSNK2A2 (BioGRID) [PMID 35271311]; CXADR (BioGRID) [PMID 34079125].
SNAP29 interacts with DCTN3 (BioGRID) [PMID 33961781]; DENND4A (BIND) [PMID 14980218]; DERL1 (BioGRID) [PMID 34079125]; DIABLO (BioGRID) [PMID 32877691]; DNAJC5 (IntAct/BioGRID) [PMID 29997244]; E2F1 (BIND) [PMID 11799066, 11799067]; E2F4 (BIND) [PMID 11799066, 11799067, 15525513, 15782160]; EGFR (IntAct/BioGRID) [PMID 35384245]; EHD1 (BIND/IntAct/BioGRID/HPRD) [PMID 11423532, 15371016, 32296183, 33961781]; EHD3 (BIND/BioGRID/HPRD) [PMID 11423532]; EIPR1 (IntAct/BioGRID) [PMID 26186194, 28514442, 33961781]; ELOVL5 (BioGRID) [PMID 34079125]; EMD (BioGRID) [PMID 34079125]; EPHA4 (IntAct/BioGRID) [PMID 35384245]; EPHA5 (IntAct/BioGRID) [PMID 35384245]; EPHB2 (IntAct/BioGRID) [PMID 35384245]; ESR1 (BIND) [PMID 16009131]; EWSR1 (BioGRID) [PMID 24999758]; EXD2 (BioGRID) [PMID 32877691]; EXOC1 (IntAct/BioGRID) [PMID 26186194, 27173435]; EXOC4 (IntAct/BioGRID) [PMID 26186194, 27173435, 28514442, 33961781]; FAAP100 (IntAct/BioGRID) [PMID 26186194, 28514442, 33961781]; FAM167A (BioGRID) [PMID 33961781]; FAM9B (IntAct/BioGRID) [PMID 25416956]; FAM9C (IntAct/BioGRID) [PMID 32296183, 33961781].
SNAP29 interacts with FGFR1 (IntAct/BioGRID) [PMID 35384245]; FGFR4 (IntAct/BioGRID) [PMID 35384245]; FHIP1A (IntAct) [PMID 34882091]; FKBP15 (BioGRID) [PMID 26186194, 33961781]; FKBP8 (BioGRID) [PMID 32877691]; FMC1 (BioGRID) [PMID 27499296]; FOXA1 (BIND) [PMID 16009131]; GJD3 (BioGRID) [PMID 34079125]; GOSR1 (BioGRID) [PMID 33961781]; H3-4 (BIND) [PMID 15680324]; HEATR6 (BIND) [PMID 16009131]; HNRNPL (BioGRID) [PMID 28611215]; HSD17B11 (BioGRID) [PMID 34079125]; HSD3B7 (BioGRID) [PMID 34079125]; HSPA1A (BioGRID) [PMID 32687490]; HSPA1B (BioGRID) [PMID 32687490]; HSPA7 (BioGRID) [PMID 32687490]; HTT (IntAct) [PMID 32814053]; IGF1R (IntAct/BioGRID/HPRD) [PMID 11423532, 35384245]; IMPDH2 (BioGRID) [PMID 34079125]; ITPR3 (IntAct/BioGRID) [PMID 26186194, 28514442, 33961781]; ITSN2 (BioGRID) [PMID 22558309]; JADE2 (BioGRID) [PMID 30833792]; JUN (BIND) [PMID 15546613]; KBTBD4 (BioGRID) [PMID 33417871].
SNAP29 interacts with KIFC3 (IntAct/DIP/BioGRID) [PMID 21988832, 25799061]; KRAS (BioGRID) [PMID 34079125]; LAMB3 (BioGRID) [PMID 33961781]; LAMP1 (IntAct/BioGRID) [PMID 29568061, 34079125, 35271311]; LAMP2 (BioGRID) [PMID 34079125]; LAMP3 (BioGRID) [PMID 34079125]; LAMTOR1 (BioGRID) [PMID 34079125]; LETM1 (BioGRID) [PMID 33961781]; LMAN1 (BioGRID) [PMID 34079125]; LMNB1 (DIP) [PMID 25799061]; LRRC49 (BioGRID) [PMID 33961781]; LRRC59 (BioGRID) [PMID 34079125]; LURAP1 (IntAct/BioGRID/HPRD) [PMID 16189514, 33961781]; LURAP1L (BioGRID) [PMID 26186194, 33961781]; LYN (BioGRID) [PMID 34079125]; MACF1 (IntAct/BioGRID) [PMID 26186194, 28514442]; MAPT (IntAct) [PMID 35063084]; MARCKS (BioGRID) [PMID 34079125]; MED4 (IntAct/BioGRID) [PMID 25281560, 33961781]; MOB4 (BioGRID) [PMID 33961781]; MTCH1 (BioGRID) [PMID 32877691]; MTCH2 (BioGRID) [PMID 32877691]; NAA40 (BioGRID) [PMID 33916271]; NAPA (BioGRID) [PMID 26344197, 33961781, 35271311]; NAPB (IntAct/BioGRID) [PMID 32296183].
SNAP29 interacts with NAPG (BioGRID) [PMID 33961781]; NDE1 (IntAct/BioGRID) [PMID 26186194, 28514442, 33961781]; NDEL1 (IntAct/BioGRID) [PMID 26186194, 28514442, 33961781]; NDUFA4 (BioGRID) [PMID 27499296]; NHLRC2 (BioGRID) [PMID 31594818]; NSF (IntAct/BioGRID) [PMID 20562859, 26344197]; NTAQ1 (IntAct/BioGRID) [PMID 32296183]; NTRK3 (IntAct/BioGRID) [PMID 35384245]; OCIAD1 (BioGRID) [PMID 32877691]; OCLN (BioGRID) [PMID 34079125]; OGT (IntAct/DIP) [PMID 25419848]; OLFM1 (IntAct) [PMID 26359495]; PANX1 (BioGRID) [PMID 34079125]; PCM1 (BioGRID) [PMID 35384245]; PHB2 (BioGRID) [PMID 34079125]; PIGN (BioGRID) [PMID 33961781]; POLR2A (BIND) [PMID 15899964, 16009131]; PPFIBP1 (BioGRID) [PMID 33961781]; PPFIBP2 (BioGRID) [PMID 33961781]; PRMT3 (BioGRID) [PMID 33961781]; PTBP3 (IntAct) [PMID 22575643]; PTP4A2 (BioGRID) [PMID 36300783]; PTPMT1 (BioGRID) [PMID 27499296]; PTPN1 (BioGRID) [PMID 32877691]; PXMP2 (BioGRID) [PMID 34079125].
SNAP29 interacts with RAB11A (BioGRID) [PMID 34079125, 37232246]; RAB25 (BioGRID) [PMID 37232246]; RAB2A (BioGRID) [PMID 34079125]; RAB35 (BioGRID) [PMID 34079125]; RAB3B (BioGRID) [PMID 34079125]; RAB4A (BioGRID) [PMID 34079125]; RAB5A (BioGRID) [PMID 34079125]; RAB5C (BioGRID) [PMID 34079125]; RAB9A (BioGRID) [PMID 34079125]; RAC1 (BioGRID) [PMID 31871319]; RAC2 (BioGRID) [PMID 31871319]; RAC3 (BioGRID) [PMID 31871319]; RASSF7 (IntAct/BioGRID) [PMID 21988832, 24366813, 26186194, 28514442, 33961781]; RBL2 (BIND) [PMID 15525513]; RCOR1 (IntAct) [PMID 26359495]; RELA (BIND) [PMID 14527995]; RET (IntAct/BioGRID) [PMID 35384245]; RHBDD1 (BioGRID) [PMID 31177093, 36857408]; RHBDF2 (BioGRID) [PMID 31177093]; RHOA (BioGRID) [PMID 31871319]; RHOB (BioGRID) [PMID 31871319, 34079125]; RHOD (BioGRID) [PMID 31871319]; RHOF (BioGRID) [PMID 31871319]; RHOG (BioGRID) [PMID 31871319]; RHOH (BioGRID) [PMID 31871319].
SNAP29 interacts with RHOJ (BioGRID) [PMID 31871319]; RHOT2 (BioGRID) [PMID 32877691]; RHOU (BioGRID) [PMID 31871319]; RMDN3 (BioGRID) [PMID 32877691]; RNF20 (IntAct/BioGRID) [PMID 26186194, 28514442, 33961781]; RNF40 (IntAct/BioGRID) [PMID 26186194, 28514442, 33961781]; SCFD1 (BioGRID) [PMID 33961781, 35271311]; SCO1 (IntAct/BioGRID) [PMID 29568061]; SEC22B (BioGRID) [PMID 33961781]; SEC61B (BioGRID) [PMID 32788342, 34079125]; SEC62 (BioGRID) [PMID 34079125]; SFXN1 (IntAct/BioGRID) [PMID 29568061, 34079125]; SGF29 (IntAct/BioGRID) [PMID 26186194, 28514442, 33961781]; SKA1 (IntAct/BioGRID) [PMID 26186194, 26496610, 28514442, 33961781]; SLC25A46 (BioGRID) [PMID 32877691]; SMTNL2 (IntAct/BioGRID) [PMID 28514442]; SNAP23 (BioGRID) [PMID 33961781]; SNAP25 (IntAct) [PMID 30610939]; SNX27 (BioGRID) [PMID 34315543]; SP1 (BIND) [PMID 14980218]; SPC25 (IntAct/BioGRID) [PMID 26186194, 28514442, 33961781]; SSR1 (BioGRID) [PMID 34079125]; STIM1 (BioGRID) [PMID 34079125]; STRN4 (IntAct/BioGRID) [PMID 26186194, 28514442, 33961781]; STX10 (BioGRID) [PMID 33961781].
SNAP29 interacts with STX11 (BioGRID) [PMID 33961781]; STX12 (IntAct/BioGRID/HPRD) [PMID 9852078, 25416956, 26186194, 26359495, 28514442, 33961781 and 1 more]; STX16 (IntAct/BioGRID) [PMID 32296183, 33961781]; STX17 (IntAct/DIP/BioGRID/HPRD) [PMID 9852078, 23217709, 25419848, 33422265, 33961781]; STX18 (IntAct/BioGRID) [PMID 26186194, 28514442, 33961781, 35271311]; STX1A (IntAct/BioGRID/HPRD) [PMID 9852078, 24722188, 26359495, 33961781]; STX1B (IntAct/BioGRID) [PMID 32296183]; STX2 (IntAct/BioGRID) [PMID 32296183]; STX3 (IntAct/BioGRID/HPRD) [PMID 9852078, 32296183, 33961781]; STX4 (BioGRID) [PMID 9852078, 33961781, 34079125]; STX5 (IntAct/BioGRID) [PMID 26186194, 28514442, 33961781, 35271311]; STX6 (IntAct/DIP/BioGRID/HPRD) [PMID 11423532, 25419848, 26186194, 33422265, 33961781]; STX7 (IntAct/BioGRID/HPRD) [PMID 9852078, 26186194, 26344197, 28514442, 33961781, 34079125 and 1 more]; STX8 (BioGRID) [PMID 33961781, 35271311]; STXBP5 (IntAct/BioGRID) [PMID 26186194, 28514442, 33961781]; STXBP6 (BioGRID) [PMID 33961781]; SWSAP1 (IntAct) [PMID 31665741]; SYCE3 (BioGRID) [PMID 33961781]; TACC3 (IntAct/BioGRID) [PMID 26186194, 28514442, 33961781]; TAF1 (BIND) [PMID 15899964]; TFPT (BioGRID) [PMID 33961781]; TFRC (DIP) [PMID 25799061]; TGOLN2 (IntAct/BioGRID) [PMID 29568061]; THAP8 (BioGRID) [PMID 33961781]; TMEM120A (BioGRID) [PMID 26186194, 33961781].
SNAP29 interacts with TMT1A (BioGRID) [PMID 34079125]; TNIP2 (BioGRID) [PMID 27609421]; TOMM20 (IntAct/BioGRID) [PMID 29568061]; TP53 (BIND) [PMID 14980218]; TRAF3 (IntAct/BioGRID) [PMID 22792062, 26186194, 28514442, 32296183, 33961781]; TRAF6 (IntAct/BioGRID) [PMID 26186194, 28514442, 33961781]; TRIM26 (BioGRID) [PMID 33869196]; TRIM62 (IntAct/BioGRID) [PMID 26186194, 28514442, 33961781]; TRNP1 (BioGRID) [PMID 33961781]; TRPM7 (IntAct/BioGRID) [PMID 26186194, 28514442, 33961781]; TSNARE1 (IntAct/BioGRID) [PMID 26186194, 32296183, 33961781]; TXNRD3 (IntAct/BioGRID) [PMID 32296183]; UBA5 (BioGRID) [PMID 33961781]; UBQLN2 (BioGRID) [PMID 33277362]; USP4 (BioGRID) [PMID 33961781]; VAMP1 (IntAct/BioGRID) [PMID 25416956]; VAMP2 (IntAct/BioGRID) [PMID 25416956, 33961781]; VAMP3 (IntAct/BioGRID) [PMID 32296183, 33961781, 35271311]; VAMP4 (IntAct/BioGRID) [PMID 25416956, 33961781, 35271311]; VAMP5 (IntAct/BioGRID) [PMID 25416956, 30833792, 32296183, 33961781]; VAMP7 (IntAct/BioGRID/HPRD) [PMID 12853575, 26186194, 28514442, 33961781]; VAMP8 (IntAct/DIP/BioGRID) [PMID 23217709, 25419848, 33947832, 33961781, 35271311]; VCAM1 (IntAct/BioGRID) [PMID 19738201]; VPS45 (BioGRID) [PMID 33961781]; VPS50 (IntAct/DIP/BioGRID) [PMID 25799061, 26186194, 28514442, 33961781].
SNAP29 interacts with VPS51 (IntAct/DIP/BioGRID) [PMID 25799061, 26186194, 28514442, 33961781]; VPS52 (DIP) [PMID 25799061]; VPS53 (IntAct/DIP/BioGRID) [PMID 25799061, 26186194, 28514442, 33961781]; VPS54 (DIP) [PMID 25799061]; VTI1A (BioGRID) [PMID 33961781, 35271311]; VTI1B (BioGRID) [PMID 33961781]; WASH3P (BioGRID) [PMID 33961781]; XPO1 (BioGRID) [PMID 26673895]; YKT6 (BioGRID) [PMID 33961781]; ZFPL1 (BioGRID) [PMID 34079125]; ZRANB1 (BioGRID) [PMID 35944360]; ZWINT (IntAct/BioGRID) [PMID 20360068].
SNAP29 is in a complex with STX1A (CORUM) [PMID 11707603].